NCAM2
Homo sapiens, miEAA, miRTarBase mature

microRNAs (30):
- hsa-miR-122b-3p
- hsa-miR-1277-5p
- hsa-miR-190a-3p
- hsa-miR-21-3p
- hsa-miR-2116-5p
- hsa-miR-22-5p
- hsa-miR-223-5p
- hsa-miR-26b-3p
- hsa-miR-26b-5p
- hsa-miR-3065-5p
- hsa-miR-335-5p
- hsa-miR-3529-3p
- hsa-miR-3622a-5p
- hsa-miR-3658
- hsa-miR-3924
- hsa-miR-4423-3p
- hsa-miR-4652-3p
- hsa-miR-4677-5p
- hsa-miR-4778-5p
- hsa-miR-4790-3p
- hsa-miR-495-3p
- hsa-miR-5011-5p
- hsa-miR-511-3p
- hsa-miR-5582-5p
- hsa-miR-5688
- hsa-miR-627-3p
- hsa-miR-6505-5p
- hsa-miR-6507-5p
- hsa-miR-6806-5p
- hsa-miR-6885-3p
